Organism: Caenorhabditis elegans
Source: WormEnrichr library RNAi Phenotypes WormBase 2018
Set type: genes associated with a phenotype

Genes (11):
cki-1, dcr-1, pop-1, cgh-1, xpo-1, kin-19, rack-1, sea-2, alg-1, apr-1, nhr-25

Gene set: excess seam cells WBPhenotype:0001887
